EGR3 (early growth response 3)
Homo sapiens, ChEA3 tissue library, brain

Content: genes co-expressed with the factor in samples of this tissue

Co-expressed genes (300):
PDE2A, NGEF, EGR4, TESPA1, CRACDL, PPP2R2C, DLGAP3, VIPR1, NPTXR, UNC13A, CAMK2A, DLGAP1, BRINP2, HRH2, EPHB6, SYN2, STX1A, STUM, GRIN1, TSPYL2, ICAM5, CAMKK1, PHF24, KCNH3, OLFM1,
CACNA1I, ATP2B2, DDN, RASGRF1, TSPAN7, FAM163B, DGKZ, ATP2B3, TSPOAP1, ZNF365, RAP1GAP, HLF, LRTM2, KCNQ5, C1orf115, SYP, CHN1, AK5, CACNG3, SYNPO, JAKMIP1, IQSEC2, SYT7, CHRM1, CABP1,
KCNB1, EXTL1, PITPNM3, PI4KA, KCNC2, RBFOX1, PTPN5, SLC60A1, PDZD2, SERPINI1, SLC6A7, ERICH3, SIRPA, PACSIN1, RPH3A, CBLN2, JPH4, VXN, SLC6A17, CX3CL1, UNC5A, ARC, ANKRD24, SPTBN4, CPNE5,
GABRG2, FBXO41, PPP3R1, DMTN, SEPTIN5, ELFN2, KCNAB2, SHISA7, TAMALIN, SULT4A1, GABARAPL1, SOWAHA, KCNH1, SLC6A1, RAPGEFL1, COBL, PNMA8B, HPCAL4, NCS1, KCNT1, PCDHGC5, IDS, JPH3, PRKCE, ABR,
HPCA, PITPNM2, YWHAH, ITPKA, KCNJ9, VSNL1, DNM1, SLC17A7, PRKCB, C11orf87, CCK, DIRAS1, GABBR2, SNPH, RUNDC3A, DLGAP2, RASGEF1A, ABLIM2, DOCK3, ADGRB2, ADGRB1, PNMA3, LYNX1, PSD, NPM2,
NRN1, NPAS4, IPCEF1, KCNS2, NCDN, ARHGEF4, PRKAR1B, RIMBP2, AGAP2, BSN, PRKCG, RGS7, SVOP, TMEM130, KCNIP2, PPP1R16B, GABRA1, KNDC1, TPPP, FBXL16, NRGN, KCNMA1, DLG4, KCNJ4, CACNB1,
CALM3, B3GAT1, CLSTN1, VSTM2A, RAB6B, PNCK, GDA, SLC12A5, KCNIP3, RAB11FIP4, CNNM1, CACNG8, CAMK1D, NEURL1, MGAT5B, OPCML, PRNP, KCNK1, GABBR1, SNAP25, STX1B, CBLN4, CACNA1B, RAP1GAP2, PNMA5,
PTK2B, NPTN, KCNF1, IQSEC1, MEF2D, GPRASP1, KIFC2, SCN2B, SPRYD3, MPPED1, PAK1, PDE1B, CRYM, PHYHIP, CNTNAP1, KCNA2, LMO4, SHANK1, KIAA0513, RP5-1187M17.10, KIF5A, SLC8A2, RGS4, MYRIP, SCAMP5,
RIMS3, PTGS2, CEP170B, CDK5R2, KCNS1, NAPB, GRM5, HCN1, PPFIA3, STXBP1, SYNGR1, ARF3, NSF, LMTK3, PCDH1, MEF2C, ARNT2, SUSD4, THRB, TOLLIP, BCL2L2, BRSK1, CAMK2N1, CAMK2B, NEGR1,
CPLX2, SLC4A10, HSPA12A, FRMPD4, MINK1, SCN3B, C1orf216, SMIM43, AJAP1, KIAA1549L, ATP2A2, CAMK1G, SYN1, DPP6, REPS2, SPTBN2, THY1, RAB15, GAS7, JADE2, ARHGEF9, CA11, BRINP1, NAP1L2, PPP3CB,
ARHGAP26, SYT5, ASTN1, SNAP91, CYP46A1, GABRB2, RTN3, CACNA1C, NPAS2, CHD5, FRRS1L, RCAN2, VWA5B2, SYCE1, SH2D5, GLS, HTR5A, ADORA1, RASD2, SV2B, TTBK1, NIPAL2, AP3B2, ASPNAT, PDZD4,
YWHAG, RXFP1, FAIM2, ADCY1, NR3C2, TMEM179, HIVEP2, ST8SIA3, SH3GL2, GNAO1, PLCH2, HCN2, ATP6V0A1, FAM131A, NECAB1, ADCY2, MAP3K10, CBX7, ENC1, SYT1, ADAM11, RGS7BP, SCN8A, GRIN2A, MAPK8IP3
